7-dehydrocholesterol reductase activity
Canis lupus familiaris, Gene Ontology annotations

Catalysis of the reaction: cholesterol + NADP+ = 7-dehydrocholesterol + H+ + NADPH.

Identifier: GO:0047598
Parent terms: is a oxidoreductase activity, acting on the CH-CH group of donors, NAD or NADP as acceptor
Aspect: molecular function
Evidence codes: IBA biological aspect of ancestor; IEA electronic annotation

Genes annotated directly (1):
- DHCR7 (7-dehydrocholesterol reductase): enables, IEA; IBA
